endonucleolytic cleavage to generate mature 5'-end of SSU-rRNA from (SSU-rRNA, 5.8S rRNA, LSU-rRNA)
Mus musculus, Gene Ontology annotations

Endonucleolytic cleavage between the 5'-External Transcribed Spacer (5'-ETS) and the 5' end of the SSU-rRNA of a tricistronic rRNA transcript that contains the Small Subunit (SSU) rRNA, the 5.8S rRNA, and the Large Subunit (LSU) rRNA in that order from 5' to 3' along the primary transcript, to produce the mature end of the SSU-rRNA.

Identifier: GO:0000472
Parent terms: is a endonucleolytic cleavage of tricistronic rRNA transcript (SSU-rRNA, 5.8S rRNA, LSU-rRNA); is a rRNA 5'-end processing; part of maturation of SSU-rRNA from tricistronic rRNA transcript (SSU-rRNA, 5.8S rRNA, LSU-rRNA)
Aspect: biological process
Evidence codes: IBA biological aspect of ancestor

Genes annotated directly: involved in, IBA (5):
- Abt1 (activator of basal transcription 1)
- Fcf1 (FCF1 rRNA processing protein)
- Noc4l (NOC4 like)
- Nop9 (NOP9 nucleolar protein)
- Tbl3 (transducin (beta)-like 3)
